YOD1 (Homo sapiens): relations recorded in curated interaction databases

YOD1 interacts with AMFR (BioGRID) [PMID 24068323]; AURKA (BioGRID) [PMID 33669244]; BIRC2 (IntAct/BioGRID) [PMID 30561431]; BIRC3 (BioGRID) [PMID 28244869]; BLOC1S5 (BioGRID) [PMID 19615732]; C18orf21 (BioGRID) [PMID 33961781]; CCDC51 (IntAct/BioGRID) [PMID 26186194, 28514442, 33961781]; CCR1 (BioGRID) [PMID 33961781]; CTNNB1 (BioGRID) [PMID 30323974]; DAZAP2 (IntAct/BioGRID) [PMID 32296183]; DDIT4L (IntAct/BioGRID) [PMID 32296183]; DERL1 (BioGRID) [PMID 19818707]; ELAVL1 (BioGRID) [PMID 19322201]; FAF2 (BioGRID) [PMID 19818707]; FAM168A (IntAct/BioGRID) [PMID 32296183]; FAM98B (BioGRID) [PMID 26344197]; FCF1 (IntAct/BioGRID) [PMID 28514442, 33961781]; FNDC5 (BioGRID) [PMID 33961781]; GOT1 (BioGRID) [PMID 33961781]; INCA1 (IntAct/BioGRID) [PMID 32296183]; ISG15 (BioGRID) [PMID 34599178]; ITCH (BioGRID) [PMID 28416659]; LMO2 (IntAct/BioGRID) [PMID 32296183]; MAVS (BioGRID) [PMID 30952814]; MKRN1 (IntAct/BioGRID) [PMID 32296183].
YOD1 interacts with NEDD4 (BioGRID) [PMID 23827681, 31916733]; NGRN (IntAct/BioGRID) [PMID 32296183]; NHLRC2 (BioGRID) [PMID 31594818]; NPLOC4 (BioGRID) [PMID 19818707]; NPM1 (BioGRID) [PMID 35847510]; PFKM (BioGRID) [PMID 26344197]; PLAA (BioGRID) [PMID 27753622]; PLEKHB2 (IntAct/BioGRID) [PMID 32296183]; PLSCR4 (IntAct) [PMID 32296183]; PML (BioGRID) [PMID 35847510]; POLD1 (IntAct/BioGRID) [PMID 26496610]; PSMA7 (IntAct/BioGRID) [PMID 32296183]; RARA (BioGRID) [PMID 35847510]; RBCK1 (IntAct/BioGRID) [PMID 30561431]; RFC2 (IntAct/BioGRID) [PMID 32296183]; RIPK1 (BioGRID) [PMID 23827681]; RNF123 (BioGRID) [PMID 29676528]; RNF216 (IntAct/BioGRID) [PMID 32296183]; RNF5 (IntAct) [PMID 32296183]; SHARPIN (BioGRID) [PMID 28244869]; SNAI1 (BioGRID) [PMID 31911859]; SNCA (BioGRID) [PMID 30021006, 36682332]; SOX2 (BioGRID) [PMID 34732716]; SPART (IntAct/BioGRID) [PMID 32296183]; SSUH2 (BioGRID) [PMID 33961781].
YOD1 interacts with STX17 (BioGRID) [PMID 33961781]; SYVN1 (BioGRID) [PMID 24068323]; TANK (IntAct/BioGRID) [PMID 30561431]; TBX22 (IntAct) [PMID 32296183]; THOC3 (IntAct/BioGRID) [PMID 19615732]; TIFAB (IntAct) [PMID 32101751]; TP53BP2 (BioGRID) [PMID 32296183]; TRA (BioGRID) [PMID 24068323]; TRAF6 (IntAct/BioGRID) [PMID 28244869, 32296183]; TRIM54 (BioGRID) [PMID 22626734]; TRIM55 (BioGRID) [PMID 22626734]; TRIM63 (BioGRID) [PMID 22626734]; TRIM8 (IntAct/BioGRID) [PMID 32296183]; TXNDC5 (IntAct) [PMID 19615732]; UBC (IntAct/BioGRID) [PMID 19818707, 23827681, 27066941, 27753622, 32296183]; UBE2J1 (BioGRID) [PMID 20435896]; UBE3A (BioGRID) [PMID 23827681]; UBQLN2 (BioGRID) [PMID 33277362]; UBXN6 (IntAct/BioGRID) [PMID 27753622, 32296183]; UFD1 (BioGRID) [PMID 19818707]; UPK1A (BioGRID) [PMID 33961781]; USP15 (BioGRID) [PMID 22626734]; USP21 (BioGRID) [PMID 22626734]; VCP (IntAct/BioGRID) [PMID 19818707, 24417208, 27753622, 28244869, 32296183]; YAP1 (BioGRID) [PMID 29891922].
YOD1 interacts with ZDHHC19 (BioGRID) [PMID 33961781]; ZFP57 (IntAct/BioGRID) [PMID 32296183].